Organism: Sus scrofa
Source: Gene Ontology annotations
Aspect: molecular function
Evidence codes: IBA biological aspect of ancestor; IEA electronic annotation

Genes annotated directly (1):
- SLC6A5 (solute carrier family 6 member 5): enables, IBA; IEA

GO term: glycine:sodium symporter activity
Enables the transfer of a solute or solutes from one side of a membrane to the other according to the reaction: glycine(out) + Na+(out) = glycine(in) + Na+(in).
Identifier: GO:0015375
Parent terms: is a neutral L-amino acid:sodium symporter activity; is a organic acid:sodium symporter activity; is a glycine transmembrane transporter activity
